Gene list: muscle organ morphogenesis (GO:0048644)
Species: Drosophila melanogaster
Database: FlyEnrichr library GO Biological Process GeneRIF
Set type: genes linked to the term through PubMed papers that mention both

Genes (11):
- aop (anterior open)
- arm (armadillo)
- Cf2 (Chorion factor 2)
- knon (knotted onions)
- lbe (ladybird early)
- Mef2 (Myocyte enhancer factor 2)
- mib2 (mind bomb 2)
- Mmp1 (Matrix metalloproteinase 1)
- Mmp2 (Matrix metalloproteinase 2)
- vg (vestigial)
- wg (wingless)
